# phospholipid-translocating ATPase complex

Organism: Sus scrofa
Source: Gene Ontology annotations
Aspect: cellular component
Evidence codes: IEA electronic annotation

A protein complex that functions as a phospholipid-translocating P-Type ATPase.

Genes annotated directly: part of, IEA (11):
ATP10A ATP10B ATP10D ATP11A ATP11B ATP8A1 ATP8B1 ATP8B2 ATP8B4 CDC50A CDC50B

Identifier: GO:1990531
Synonyms: aminophospholipid translocase complex; APLT complex; P4-ATPase complex; phospholipid flippase complex
Parent terms: is a transporter complex
